# Duchenne muscular dystrophy

Organism: Mus musculus
Source: PTMsigDB
Category: disease-associated sites curated by PhosphoSitePlus

Proteins with sites that go up (2):
- P68433: K79-m2 up; S10 up; K14-ac up; K9-ac up
- Ryr2 (ryanodine receptor 2, cardiac): S2807 up; PMID 20615971
